regulation of fatty acid biosynthetic process
Sus scrofa, Gene Ontology annotations

Any process that modulates the frequency, rate or extent of the chemical reactions and pathways resulting in the formation of fatty acids, any of the aliphatic monocarboxylic acids that can be liberated by hydrolysis from naturally occurring fats and oils.

Identifier: GO:0042304
Synonyms: regulation of fatty acid anabolism; regulation of fatty acid biosynthesis; regulation of fatty acid formation; regulation of fatty acid synthesis
Parent terms: is a regulation of fatty acid metabolic process; is a regulation of lipid biosynthetic process
Regulates: regulates fatty acid biosynthetic process
Child terms with annotated genes: negative regulation of fatty acid biosynthetic process (10); positive regulation of fatty acid biosynthetic process (18); regulation of unsaturated fatty acid biosynthetic process (7)
Aspect: biological process
Evidence codes: IEA electronic annotation

Genes annotated directly (3):
- GIP (gastric inhibitory polypeptide): involved in, IEA
- NME1 (NME/NM23 nucleoside diphosphate kinase 1): involved in, IEA
- PDK4 (pyruvate dehydrogenase kinase 4): involved in, IEA

Further genes annotated to more specific terms (28):
DCAF5, PTGS2, UBR4, GPIHBP1, BRCA1, KLHL25, PLAA, LPGAT1, INS, APOA4, APOA5, ELOVL5, PPARG, COP1, WDTC1, KIF12, MLXIPL, MID1IP1, APOC3, ERLIN2, SLC45A3, CD74, ABCD2, KAT2B, PLA2G3,
ABCD1, ANGPTL4, SIRT2
